Organism: Mus musculus
Source: Mouse Genome Informatics, Mammalian Phenotype annotations of single-gene genotypes

Genes whose perturbation gives this phenotype (1):
- Serpinb9 (serine (or cysteine) peptidase inhibitor, clade B, member 9): Serpinb9<tm1.1Pib>/Serpinb9<tm1.1Pib> PMID:22801574

Phenotype: decreased cytotoxic T cell apoptosis
decrease in the number of cytotoxic T cells undergoing programmed cell death
Identifier: MP:0012191
Synonyms: reduced cytotoxic T cell apoptosis
Parent terms: is a abnormal cytotoxic T cell physiology; is a decreased T cell apoptosis
